Organism: Homo sapiens
Source: Gene Ontology annotations
Aspect: molecular function
Evidence codes: IBA biological aspect of ancestor; IDA direct assay; IEA electronic annotation; TAS traceable author statement

Genes annotated directly (3):
- P2RY6: enables, IDA (part of cellular response to pyrimidine ribonucleotide) PMID:8670200; IBA
- P2RY4: enables, TAS PMID:8537335; IBA; IEA
- P2RY2: enables, IBA

GO term: G protein-coupled UTP receptor activity
Combining with a nucleotide and transmitting the signal to a heterotrimeric G-protein complex to initiate a change in cell activity, activated by UTP.
Identifier: GO:0045030
Parent terms: is a G protein-coupled pyrimidinergic nucleotide receptor activity
